Gene list: vascular associated smooth muscle cell differentiation
Species: Homo sapiens
Database: Harmonizome dataset GO Biological Process Annotations 2023
Description: The process in which a relatively unspecialized cell acquires specialized features of a vascular smooth muscle cell. (Gene Ontology, GO_0035886)
Link: http://amigo.geneontology.org/amigo/term/GO_0035886
Set type: biological process
Association: gene-biological process associations from curated gene annotations
Measurement: association by literature curation

Genes (9):
- GATA6 (GATA binding protein 6)
- HEY2 (hes related family bHLH transcription factor with YRPW motif 2)
- MESP1 (mesoderm posterior bHLH transcription factor 1)
- MYOCD (myocardin)
- HES1 (hes family bHLH transcription factor 1)
- APLNR (apelin receptor)
- ENG (endoglin)
- RAMP2 (receptor activity modifying protein 2)
- EFEMP2 (EGF-like fibulin extracellular matrix protein 2)
